# 14749371-Table1

Organism: Homo sapiens
Source: Harmonizome dataset GeneSigDB Published Gene Signatures
Set type: PubMedID
Association: gene-PubMedID associations by PubMedID of publication reporting gene signature
Measurement: association by data aggregation

Genes (75):
- ADORA2B (adenosine A2b receptor)
- ALX1 (ALX homeobox 1)
- APBB2 (amyloid beta precursor protein binding family B member 2)
- ARL4C (ARF like GTPase 4C)
- BAX (BCL2 associated X, apoptosis regulator)
- CARD10 (caspase recruitment domain family member 10)
- CASP1 (caspase 1)
- CCNB1 (cyclin B1)
- CD9 (CD9 molecule)
- CDC20 (cell division cycle 20)
- CDKN3 (cyclin dependent kinase inhibitor 3)
- CILK1 (ciliogenesis associated kinase 1)
- CKS2 (CDC28 protein kinase regulatory subunit 2)
- CLU (clusterin)
- CTSC (cathepsin C)
- CXCL1 (C-X-C motif chemokine ligand 1)
- CXCL6 (C-X-C motif chemokine ligand 6)
- DIRAS3 (DIRAS family GTPase 3)
- EGFR (epidermal growth factor receptor)
- EPHA2 (EPH receptor A2)
- EPHB6 (EPH receptor B6)
- FLNB (filamin B)
- FOXF2 (forkhead box F2)
- FOXO1 (forkhead box O1)
- FZD2 (frizzled class receptor 2)
- GEM (GTP binding protein overexpressed in skeletal muscle)
- GPRC5A (G protein-coupled receptor class C group 5 member A)
- GPRC5B (G protein-coupled receptor class C group 5 member B)
- IL33R (interleukin 33 receptor)
- ITGA2 (integrin subunit alpha 2)
- ITGA3 (integrin subunit alpha 3)
- ITGA6 (integrin subunit alpha 6)
- KRT18 (keratin 18)
- LAMA3 (laminin subunit alpha 3)
- LGALS3BP (galectin 3 binding protein)
- LIFR (LIF receptor subunit alpha)
- LPXN (leupaxin)
- MAP4K2 (mitogen-activated protein kinase kinase kinase kinase 2)
- MAPRE2 (microtubule associated protein RP/EB family member 2)
- MET (MET proto-oncogene, receptor tyrosine kinase)
- MMP1 (matrix metallopeptidase 1)
- MMP3 (matrix metallopeptidase 3)
- NMT2 (N-myristoyltransferase 2)
- NMU (neuromedin U)
- NR2F2 (nuclear receptor subfamily 2 group F member 2)
- ORC2 (origin recognition complex subunit 2)
- PIK3CB (phosphatidylinositol-4,5-bisphosphate 3-kinase catalytic subunit beta)
- PIK3CD (phosphatidylinositol-4,5-bisphosphate 3-kinase catalytic subunit delta)
- PKIA (cAMP-dependent protein kinase inhibitor alpha)
- PLAU (plasminogen activator, urokinase)
- PPL (periplakin)
- PPT2 (palmitoyl-protein thioesterase 2)
- PRSS3 (serine protease 3)
- PTGER4 (prostaglandin E receptor 4)
- PTGFR (prostaglandin F receptor)
- PTPRF (protein tyrosine phosphatase receptor type F)
- PTPRK (protein tyrosine phosphatase receptor type K)
- PTTG1 (PTTG1 regulator of sister chromatid separation, securin)
- RELN (reelin)
- RHOBTB3 (Rho related BTB domain containing 3)
- RRAS2 (RAS related 2)
- SDCBP (syndecan binding protein)
- SHC3 (SHC adaptor protein 3)
- SPOCK1 (SPARC (osteonectin), cwcv and kazal like domains proteoglycan 1)
- STAC (SH3 and cysteine rich domain)
- SYNGR3 (synaptogyrin 3)
- TFAP2A (transcription factor AP-2 alpha)
- TFPI (tissue factor pathway inhibitor)
- TM4SF1 (transmembrane 4 L six family member 1)
- TNFRSF10B (TNF receptor superfamily member 10b)
- TNFRSF21 (TNF receptor superfamily member 21)
- TNNT1 (troponin T1, slow skeletal type)
- TP53 (tumor protein p53)
- TSPAN8 (tetraspanin 8)
- TUBB2B (tubulin beta 2B class IIb)

Study: PMID:14749371
Link: http://genesigdb.org/genesigdb/signaturedetail.jsp?signatureId=14749371-Table1
